microRNA set: cerebellum development
Species: Homo sapiens
Database: miEAA, miRPathDB GO Biological process mature

microRNAs (9):
- hsa-miR-126-3p
- hsa-miR-133b
- hsa-miR-138-5p
- hsa-miR-200a-3p
- hsa-miR-200b-3p
- hsa-miR-223-3p
- hsa-miR-324-5p
- hsa-miR-429
- hsa-miR-4467
